Organism: Danio rerio
Source: ZFIN single-gene phenotypes, by affected structure or process
Aspect: zebrafish anatomy

Genes whose perturbation gives this phenotype (2):
- her7 (hairy and enhancer of split related-7): (somite border amorphous) her7<hu2526/hu2526> ZDB-PUB-120702-50
- supt6h (SPT6 homolog, histone chaperone and transcription elongation factor): (aplastic) supt6h<sbu2/sbu2> ZDB-PUB-070629-6

Phenotype: somite 16
Undifferentiated mesodermal component of early trunk segment 16 or metamere, derived from paraxial mesoderm; forms the myotome, sclerotome and perhaps dermatome.
Identifier: ZFA:0000976
Parent terms: is a somite
